Stomach_Mahadevan07_20genes_OverExpressedGIST-RvsGIST-S
Homo sapiens, GeneSigDB

Table 1. (A) Top 20 overexpressed genes in the GIST-R cell line in comparison to GIST-S. Abbreviation: GIST  gastrointestinal stromal tumors.

Tissue: Stomach
Study organism: Human
Platform: affy_U133A
Source paper: PMID 17325667, Table1a1

Genes (17):
- ALDH1A1 (aldehyde dehydrogenase 1 family member A1)
- AXL (AXL receptor tyrosine kinase)
- BAMBI (BMP and activin membrane bound inhibitor)
- CRIM1 (cysteine rich transmembrane BMP regulator 1)
- CXCL14 (C-X-C motif chemokine ligand 14)
- CYTL1 (cytokine like 1)
- DKK3 (dickkopf Wnt signaling pathway inhibitor 3)
- GREM1 (gremlin 1, DAN family BMP antagonist)
- HSD17B2 (hydroxysteroid 17-beta dehydrogenase 2)
- KYNU (kynureninase)
- MYO10 (myosin X)
- NNMT (nicotinamide N-methyltransferase)
- PDGFC (platelet derived growth factor C)
- PLK2 (polo like kinase 2)
- SCN3A (sodium voltage-gated channel alpha subunit 3)
- SERPINE2 (serpin family E member 2)
- SLC1A1 (solute carrier family 1 member 1)
